Organism: Mus musculus
Source: Gene Ontology annotations
Aspect: molecular function
Evidence codes: TAS traceable author statement

Genes annotated directly (1):
- Slc2a4 (solute carrier family 2 (facilitated glucose transporter), member 4): enables, TAS PMID:7675081

GO term: insulin-responsive D-glucose:proton symporter activity
Enables the transfer of a solute or solutes from one side of a membrane to the other according to the reaction: glucose(out) + H(out)+ = glucose(in) + H(in)+, in response to a stimulus by insulin. Symporter activity enables the active transport of a solute across a membrane by a mechanism whereby two or more species are transported together in the same direction in a tightly coupled process not directly linked to a form of energy other than chemiosmotic energy.
Identifier: GO:0005360
Synonyms: insulin-responsive glucose:proton symporter activity; insulin-responsive hydrogen:glucose symporter activity
Parent terms: is a D-glucose:proton symporter activity
